# CT49

Organism: Homo sapiens
Source: miEAA, NPInter mature

microRNAs (25):
hsa-miR-106a-3p, hsa-miR-106b-3p, hsa-miR-20b-3p, hsa-miR-302a-3p, hsa-miR-302b-3p, hsa-miR-302d-3p, hsa-miR-302e, hsa-miR-340-5p, hsa-miR-372-3p, hsa-miR-373-3p, hsa-miR-4735-5p, hsa-miR-488-3p, hsa-miR-495-3p, hsa-miR-497-3p, hsa-miR-519d-3p, hsa-miR-520a-5p, hsa-miR-520b-3p, hsa-miR-520c-3p, hsa-miR-520d-5p, hsa-miR-520e-3p, hsa-miR-520f-3p, hsa-miR-526b-3p, hsa-miR-5688, hsa-miR-758-3p, hsa-miR-93-3p
